GO term: sterol binding
Species: Drosophila melanogaster
Database: Gene Ontology annotations
Description: Binding to a sterol, a steroid containing a hydroxy group in the 3 position, closely related to cholestan-3-ol.
Identifier: GO:0032934
Parent terms: is a steroid binding
Child terms with annotated genes: cholesterol binding (5); ecdysone binding (4)
Aspect: molecular function
Evidence codes: IBA biological aspect of ancestor; IEA electronic annotation; ISS sequence or structural similarity

Genes annotated directly (9):
- Npc2a (Niemann-Pick type C-2a): enables, IEA; IBA; ISS PMID:17804599
- Npc2b (Niemann-Pick type C-2b): enables, IEA; IBA; ISS PMID:17804599
- Npc2c (Niemann-Pick type C-2c): enables, IEA; IBA; ISS PMID:17804599
- Npc2d (Niemann-Pick type C-2d): enables, IEA; IBA; ISS PMID:17804599
- Npc2e (Niemann-Pick type C-2e): enables, IEA; IBA; ISS PMID:17804599
- Npc2f (Niemann-Pick type C-2f): enables, IBA; ISS PMID:17804599
- Npc2g (Niemann-Pick type C-2g): enables, IEA; IBA; ISS PMID:17804599
- Npc2h (Niemann-Pick type C-2h): enables, IEA; IBA; ISS PMID:17804599
- SCAP (SREBP cleavage activating protein): enables, IEA

Genes annotated directly: enables, IBA (4):
CG3860, CG1513, Osbp, GramD1B

Further genes annotated to more specific terms (8):
- DopEcR (Dopamine/Ecdysteroid receptor)
- EcR (Ecdysone receptor)
- mGluR (metabotropic Glutamate Receptor)
- MSBP (membrane steroid binding protein)
- Npc1a (Niemann-Pick type C-1a)
- Npc1b (Niemann-Pick type C-1b)
- Orp8 (Oxysterol-binding protein-related protein 8)
- usp (ultraspiracle)
